Organism: Homo sapiens
Source: Rat Genome Database disease ontology annotations
Evidence codes: IAGP association of genotype and phenotype

Genes annotated directly (1):
- BCKDK (branched chain keto acid dehydrogenase kinase): IAGP from ClinVar PMID:25741868

Disease: Monostotic Fibrous Dysplasia
FIBROUS DYSPLASIA OF BONE involving only one bone.
Identifier: DOID:9007854
Synonyms: Monostotic Fibrous Dysplasias
Parent terms: is a Fibrous Dysplasia of Bone
